# REC107 (Rec107p)

Organism: Saccharomyces cerevisiae
Source: TFLink, small- and large-scale evidence

Targets (58):
- RFC2 (replication factor C subunit 2)
- CFD1 (iron-sulfur cluster assembly protein CFD1)
- GIS3 (Gis3p)
- GPH1 (glycogen phosphorylase)
- CIN5 (Cin5p)
- SPO24 (Spo24p)
- AIM23 (Aim23p)
- RPL15B (60S ribosomal protein eL15 RPL15B)
- FMP48 (protein kinase FMP48)
- STP4 (Stp4p)
- YAP1 (DNA-binding transcription factor YAP1)
- UFO1 (SCF ubiquitin ligase complex subunit UFO1)
- MTW1 (MIND complex subunit MTW1)
- TBS1 (Tbs1p)
- TRX3 (Trx3p)
- CKB1 (casein kinase 2 regulatory subunit CKB1)
- ENV9 (Env9p)
- RPM2 (ribonuclease P)
- YAE1 (Yae1p)
- RRT6 (Rrt6p)
- GTT3 (Gtt3p)
- TIP20 (Tip20p)
- RGI2 (Rgi2p)
- HHY1 (Hhy1p)
- PMP2 (proteolipid ATPase)
- FLO11 (Flo11p)
- SIT4 (type 2A-related serine/threonine-protein phosphatase SIT4)
- MDH2 (malate dehydrogenase MDH2)
- MAM3 (Mam3p)
- RSB1 (phospholipid-translocating ATPase RSB1)
- TRM13 (tRNA:m4X modification enzyme)
- PCM1 (phosphoacetylglucosamine mutase PCM1)
- ERG6 (sterol 24-C-methyltransferase)
- URM1 (ubiquitin-related modifier URM1)
- RMI1 (Rmi1p)
- APD1 (Apd1p)
- VHR1 (Vhr1p)
- PRB1 (proteinase B)
- PMA1 (H(+)-exporting P2-type ATPase PMA1)
- PCK1 (phosphoenolpyruvate carboxykinase PCK1)
- CCW12 (Ccw12p)
- SKS1 (putative serine/threonine protein kinase SKS1)
- PCL1 (Pcl1p)
- MLS1 (malate synthase MLS1)
- SRL1 (Srl1p)
- YAP6 (Yap6p)
- RTS3 (Rts3p)
- GET1 (GET complex subunit GET1)
- GIP3 (protein phosphatase regulator GIP3)
- ISU1 (iron-binding protein ISU1)
- EMC6 (Emc6p)
- GPD2 (glycerol-3-phosphate dehydrogenase (NAD(+)) GPD2)
- OLE1 (stearoyl-CoA 9-desaturase)
- SDS23 (Sds23p)
- TPO1 (polyamine transporter TPO1)
- DCP2 (decapping enzyme complex catalytic subunit)
- HOG1 (mitogen-activated protein kinase HOG1)
- SNQ2 (ATP-binding cassette transporter SNQ2)
